# abnormal heart contraction

Organism: Xenopus tropicalis
Source: Xenbase phenotype annotations

Abnormal heart contraction.

Genes whose perturbation gives this phenotype (2):
- coxfa4 (cytochrome c oxidase associated subunit FA4): CRISPR PMID:39967265
- traf7 (TNF receptor associated factor 7): morpholino injection PMID:37043537

Identifier: XPO:0131470
